# histone deacetylase binding

Organism: Dictyostelium discoideum
Source: Gene Ontology annotations
Aspect: molecular function
Evidence codes: IBA biological aspect of ancestor

Binding to histone deacetylase.

Genes annotated directly: enables, IBA (5):
DDB_G0282385, DDB_G0286805, DDB_G0284059, DDB_G0284289, mybS

Identifier: GO:0042826
Parent terms: is a enzyme binding
